# Blcap

Organism: Mus musculus
Source: miEAA, miRTarBase mature

microRNAs (2):
- mmu-miR-181a-5p
- mmu-miR-30e-5p
